Disease: systemic juvenile rheumatoid arthritis
Species: Saccharomyces cerevisiae S288C
Database: Alliance of Genome Resources disease annotations
Description: A rheumatoid arthritis that involves an autoimmune disease onset in children under 16 which attacks the healthy cells and tissue of located in joint.
Identifier: DOID:676
Synonyms: juvenile arthritis; JUVENILE ARTHRITIS DUE TO DEFECT IN LACC1; Juvenile-Onset Still's Disease; Juvenile Onset Still Disease; juvenile rheumatoid arthritis; Still's disease
Parent terms: is a rheumatoid arthritis
Evidence codes: IEA electronic annotation

Associated genes (7):
- GTT2 (glutathione transferase GTT2): implicated via orthology, IEA based on GSTT1 (Hsa)
- HSP60 (chaperone ATPase HSP60): marker via orthology, IEA based on HSPD1 (Hsa)
- PTP1 (tyrosine protein phosphatase PTP1): implicated via orthology, IEA based on PTPN22 (Hsa)
- SMF1 (divalent metal ion transporter SMF1): implicated via orthology, IEA based on SLC11A1 (Hsa)
- SMF2 (divalent metal ion transporter SMF2): implicated via orthology, IEA based on SLC11A1 (Hsa)
- SMF3 (putative divalent metal ion transporter SMF3): implicated via orthology, IEA based on SLC11A1 (Hsa)
- YPR003C (uncharacterized protein): implicated via orthology, IEA based on SLC26A2 (Hsa)
